GO term: positive regulation of homophilic cell adhesion
Species: Macaca mulatta
Database: Gene Ontology annotations
Description: Any process that activates or increases the frequency, rate or extent of homophilic cell adhesion.
Identifier: GO:1903387
Synonyms: up regulation of homophilic cell adhesion; up-regulation of homophilic cell adhesion; upregulation of homophilic cell adhesion
Parent terms: is a positive regulation of cell-cell adhesion; is a regulation of homophilic cell adhesion
Regulates: positively regulates homophilic cell-cell adhesion
Aspect: biological process
Evidence codes: IEA electronic annotation

Genes annotated directly (1):
- PTPN23 (protein tyrosine phosphatase non-receptor type 23): involved in, IEA
